Curated Gene Ontology annotations of one organism
Evidence codes: EXP inferred from experiment; ISS sequence or structural similarity

cell outer membrane (cellular component, GO:0009279)
- BN863_21910 (SusD-like protein P2): located in, EXP PMID:31285597
- BN863_22230 (Putative beta-xylosidase): located in, EXP PMID:31285597
- BN863_22270 (SusD-like protein P38): located in, EXP PMID:31285597
- BN863_22280 (TonB-dependent receptor P39): located in, EXP PMID:31285597
- BN863_22160 (Beta-xylosidase): located in, EXP PMID:31285597
- BN863_22150 (TonB-dependent receptor P26): located in, EXP PMID:31285597
- BN863_21920 (TonB-dependent receptor P3): located in, ISS
- BN863_22140 (SusD-like protein P25): located in, EXP PMID:31285597
- BN863_21960 (Uncharacterized protein P7): located in, EXP PMID:31285597

cell surface (cellular component, GO:0009986)
- BN863_21990 (Endo-acting ulvan lyase): located in, EXP PMID:31285597
- BN863_21930 (Histidine kinase P4): located in, EXP PMID:31285597

cytoplasm (cellular component, GO:0005737)
- kduD (2-dehydro-3-deoxy-D-gluconate 5-dehydrogenase): located in, EXP PMID:31285597
- rhaM (L-rhamnose mutarotase): located in, EXP PMID:31285597
- kduI (4-deoxy-L-threo-5-hexosulose-uronate ketol-isomerase): located in, EXP PMID:31285597
- pgl (6-phosphogluconolactonase): located in, EXP PMID:31285597

extracellular region (cellular component, GO:0005576)
- BN863_22020 (Sulfatase): located in, EXP PMID:31285597

periplasmic space (cellular component, GO:0042597)
- BN863_21990: located in, EXP PMID:31285597
- BN863_22220 (Unsaturated 3S-rhamnoglycuronyl hydrolase): located in, EXP PMID:31285597
- BN863_22200 (Alpha-1,4-L-rhamnosidase): located in, EXP PMID:31285597

plasma membrane (cellular component, GO:0005886)
- BN863_22170 (Alpha-L-rhamnosidase): located in, EXP PMID:31285597

2-dehydro-3-deoxy-D-gluconate 5-dehydrogenase activity (molecular function, GO:0047001)
- kduD: enables, ISS

6-phosphogluconolactonase activity (molecular function, GO:0017057)
- pgl: enables, ISS

L-rhamnose mutarotase activity (molecular function, GO:0062192)
- rhaM: enables, EXP PMID:31285597

alpha-L-rhamnosidase activity (molecular function, GO:0030596)
- BN863_22170: enables, ISS
- BN863_22090 (Alpha-L-rhamnosidase): enables, EXP PMID:31285597
- BN863_22250 (Bifunctional sulfatase/alpha-L-rhamnosidase): enables, ISS

beta-glucuronidase activity (molecular function, GO:0004566)
- BN863_22040 (Putative beta-glucuronidase): enables, ISS
- BN863_21970 (Putative beta-glucuronidase): enables, ISS
- BN863_22060 (Beta-glucuronidase): enables, EXP PMID:31285597
- BN863_22050 (Putative beta-glucuronidase): enables, ISS

chondroitin-sulfate-ABC endolyase activity (molecular function, GO:0034000)
- BN863_22180 (Broad-specificity ulvan lyase): enables, EXP PMID:30279430

heparin-sulfate lyase activity (molecular function, GO:0015021)
- BN863_22180: enables, EXP PMID:30279430

protein histidine kinase activity (molecular function, GO:0004673)
- BN863_21930: enables, ISS

Organism: Formosa agariphila KMM 3901
